Lymphoma_VanLoo09_407genes
Homo sapiens, GeneSigDB

Supplementary Table 1b. Gene expression signatures of THRLBCL

Tissue: Lymphoma
Study organism: Human
Platform: affy_U133Plus2
Source paper: PMID 19797726, SuppTable1b1

Genes (387):
LTBR, OSTM1, PRXL2A, ALDH3B1, AC012100.1, FCHO2, SLC49A4, FPR1, GSTO1, HCK, MPP1, MOV10, STX12, ABHD5, YIPF1, SDCBP, NAGA, C1QC, NHLRC3, PLSCR1, NFE2L2, MYOF, MCTP1, IL1RN, PSAP,
VSIG4, EMC7, TSPAN4, PILRA, DUSP3, TP53INP2, SLC30A1, S100A9, MCMBP, GZMH, ATP6V0C, LGALS8, SLC43A3, GBP1, LGALS3BP, LAP3, ADAP2, RHEB, AOAH, FGD6, HSBP1P2, NECTIN2, TSHZ3, MXD1, CD274,
PCBD1, STARD3NL, LIMK2, CTSA, HEXB, DNPEP, IRAK3, CD38, SLC31A1, CTSL, IFIT3, CELF6, GNS, GLRX, RNF217, CTSB, DERA, DNASE1L1, RAPGEF2, BRI3, NCOA4, FNIP2, MGLL, SQOR, GLUL,
ATP6AP2, SFXN3, BST1, STAT1, LRP1, RAB39A, EXOC5, FUT4, RAB5IF, BATF2, FZD1, PRDX1, P2RY6, LPCAT2, ACBD5, NR1H3, MICU1, EMILIN2, VAMP5, GPR137B, SDHB, RBM47, P4HA1, NLRC4, CTSD,
KCNJ10, PLIN3, SORT1, UBE2D4, TNFAIP2, NANS, RRAGD, NPC2, P2RX4, ERLIN1, RASSF4, IL18BP, CLN3, GPD2, CCRL2, ANKRD22, RAB7A, DECR1, KCNE3, SLC66A3, CASP5, ME1, MYDGF, RNF135, PLOD3,
TLR8, NRP2, APOBEC3A, C17orf58, CD33, S100A8, EFHD2, SIGLEC7, DYSF, YIF1B, RIN2, MT1G, CENPA, TMSB10, MGAT1, VAT1, CD14, CTSLP6, MNDA, MEGF9, CSTB, TYROBP, ZNF438, SYS1, IFNAR1,
CHMP5, REEP4, RNPEP, SLC8A1, FAR2, RILP, CYB5A, ATP6V1B2, FPR2, IFNGR2, GZMA, PYCARD, BLVRB, SIRPA, DOCK4, MVB12B, PTAFR, TLR1, TMED7, AC007182.1, MT1E, DNAJC25, TNFSF13B, RNF130, PLBD1,
HNMT, MITF, TLR2, ACP2, TFEC, RALB, RNF149, GCH1, RAB31, CCR1, SLC39A11, CD47, B4GALT5, ARHGAP18, SAT1, ADM, STOM, INSIG2, LILRB2, SIRPB1, PDXK, ERO1A, M6PR, CXCL16, THEMIS2,
CTSS, CYSTM1, ATP6V0A1, IFI6, APOL3, NAGLU, AKR1A1, PDCD1LG2, SERPING1, SLC1A3, CTNNA1, PDE4DIP, TPD52L2, RAB18, AC007362.1, CAST, CXCL10, SIGLEC9, CCL8, CSF3R, PGD, PTGER2, KMO, LILRP1, MT1X,
TBXAS1, SAMSN1, SLC15A3, LGALS3, IL15RA, MS4A4A, FKBP15, GRIN3A, RAP2B, SOD2, MT1M, TLR4, OTULINL, ASAH1, RAB1A, PIGT, PLEKHG3, APOL6, CPNE8, NINJ1, ATP6V0B, UBAC1, FOSL2, LOXL3, MSR1,
ADIPOR1, GLMP, RDX, SECTM1, CD86, GYG1, ATP6V0E1, LILRB1, IDH1, CD63, SLC39A8, MSRB2, LACTB, PSTPIP2, CREG1, DCTN4, HK3, CYBA, ALDH1A1, SH3GLB1, MFSD1, VAMP8, TNFSF10, FAM20A, SNX10,
RHOU, ARRB1, PLOD1, MSRB1, FERRY3, MT1F, ITFG1, CPD, DLL1, SERPINA1, C2, NCF2, SLAMF8, CD163, RGL1, AP1S2, GRN, TMBIM1, RAB20, TK2, RNF13, COMMD9, SGK3, LAMP2, AP2S1,
SFN, CD74, DPYD, C3AR1, PFKFB4, MT1HL1, C1QA, RNF144B, TNFAIP6, DYNLT1, CD80, PDZD11, CLEC12A, ERP44, MKNK1, DSE, TMT1B, AGTRAP, DMXL2, FTH1, S100A11, SLC35F5, GALC, PLXDC2, BID,
ACSL1, SLC31A2, PLEKHB2, HAVCR2, CYBB, SCPEP1, PLAUR, IFI27, FCGR1A, MRAS, CD300LF, PNKD, UBC, TMEM51, TMEM144, GPR84, RNF19B, EPB41L3, LRRC25, TMEM86A, NBN, NPL, TIMP2, CTBS, RNF114,
MACROH2A1, PXDC1, SH3BP2, PFKFB3, MPND, FCGR3B, KCNMA1, NAMPT, MOSPD2, FGL2, TMEM135, FUCA2, SLC7A7, ICAM1, SPG21, CMKLR1, HSD17B14, SCARB2, GLIPR2, PLD3, SLC38A6, FCER1G, SUCNR1, HTATIP2, TMEM205,
CSF1R, IDO1, GBP5, SLC17A5, IFI35, PICALM, CD300C, ABCA1, CEBPB, PLXNC1, TXN, C1QB
